# MON2

Organism: Homo sapiens
Source: miEAA, miRTarBase mature

microRNAs (30):
hsa-miR-1-3p hsa-miR-105-5p hsa-miR-1262 hsa-miR-20a-3p hsa-miR-21-5p hsa-miR-217-5p hsa-miR-224-3p hsa-miR-340-3p hsa-miR-3646 hsa-miR-3675-3p hsa-miR-371a-5p hsa-miR-371b-5p hsa-miR-372-5p hsa-miR-373-5p hsa-miR-4684-5p hsa-miR-4701-3p hsa-miR-522-3p hsa-miR-548c-3p hsa-miR-616-5p hsa-miR-6512-3p hsa-miR-661 hsa-miR-6720-5p hsa-miR-6736-5p hsa-miR-6742-3p hsa-miR-6771-3p
hsa-miR-6776-5p hsa-miR-6807-3p hsa-miR-6827-3p hsa-miR-6849-3p hsa-miR-7853-5p
